Organism: Homo sapiens
Source: DisGeNET, curated associations
Class: Disease or Syndrome

Associated genes (23):
- GRM1 (glutamate metabotropic receptor 1): score 0.52; CTD; 1 papers
- NPY (neuropeptide Y): score 0.35; CTD; 1 papers
- GRM5 (glutamate metabotropic receptor 5): score 0.33; CTD; 1 papers
- SLC12A5 (solute carrier family 12 member 5): score 0.33; CTD; 1 papers
- P2RX7 (purinergic receptor P2X 7): score 0.32; CTD; 2 papers
- VDR (vitamin D receptor): score 0.32; CTD; 1 papers
- GRM2 (glutamate metabotropic receptor 2): score 0.31; CTD; 1 papers
- KDR (kinase insert domain receptor): score 0.31; CTD; 1 papers
- NPY2R (neuropeptide Y receptor Y2): score 0.31; CTD; 1 papers
- SLC1A1 (solute carrier family 1 member 1): score 0.31; CTD; 1 papers
- SLC12A2 (solute carrier family 12 member 2): score 0.31; CTD; 1 papers
- TRPV1 (transient receptor potential cation channel subfamily V member 1): score 0.31; CTD; 1 papers
- SLIT2 (slit guidance ligand 2): score 0.31; CTD; 1 papers
- BDKRB1 (bradykinin receptor B1): score 0.30; CTD; 1 papers
- BDKRB2 (bradykinin receptor B2): score 0.30; CTD; 1 papers
- CNR1 (cannabinoid receptor 1): score 0.30; CTD; 1 papers
- GRM3 (glutamate metabotropic receptor 3): score 0.30; CTD; 1 papers
- GRM4 (glutamate metabotropic receptor 4): score 0.30; CTD; 1 papers
- KCNC4 (potassium voltage-gated channel subfamily C member 4): score 0.30; CTD; 1 papers
- MT-CO3 (mitochondrially encoded cytochrome c oxidase III): score 0.30; CTD; 1 papers
- P2RX4 (purinergic receptor P2X 4): score 0.30; CTD; 1 papers
- TEK (TEK receptor tyrosine kinase): score 0.30; CTD; 1 papers
- VEGFA (vascular endothelial growth factor A): score 0.30; CTD; 1 papers

Disease: Epilepsy, Temporal Lobe
UMLS: C0014556
